# mesenteric vein

Organism: Mus musculus
Source: Alliance of Genome Resources curated wild-type expression
Aspect: anatomical structure

Genes expressed here (4):
- Dcn (decorin): (TS24, RNA in situ) PMID:7961765
- Isl1 (ISL1 transcription factor, LIM/homeodomain): (TS19, knock-in reporter) PMID:23906961
- Kdr (kinase insert domain protein receptor): (TS22, RNA in situ) PMID:9510027
- Ptprm (protein tyrosine phosphatase receptor type M): (TS22, RNA in situ) PMID:9510027

Identifier: EMAPA:17348
Parent terms: is a vein
